Relations of Homo sapiens LIG1 in MSigDB transcription factor motif sets, through Pathway Commons

LIG1 has its expression controlled by E2F1; E2F4; HIF1A; MTF1; PAX5; RB1; RELA; SP1; TFDP1.